Set: TG(20:3n6/14:0/20:5(5Z,8Z,11Z,14Z,17Z))
Species: Homo sapiens
Database: Harmonizome dataset HMDB Metabolites of Enzymes
Link: http://www.hmdb.ca/metabolites/HMDB53661
Set type: metabolite
Association: protein-metabolite associations by manual literature curation
Measurement: association by literature curation

Genes (34):
- PNLIPRP2 (pancreatic lipase related protein 2 (gene/pseudogene))
- P4HB (prolyl 4-hydroxylase subunit beta)
- SLC27A1 (solute carrier family 27 member 1)
- APOA1 (apolipoprotein A1)
- LIPE (lipase E, hormone sensitive type)
- LIPG (lipase G, endothelial type)
- PNPLA4 (patatin like domain 4, phospholipase and triacylglycerol lipase)
- PNLIP (pancreatic lipase)
- CEL (carboxyl ester lipase)
- MGLL (monoglyceride lipase)
- CES1 (carboxylesterase 1)
- LPL (lipoprotein lipase)
- CD36 (CD36 molecule (CD36 blood group))
- APOA4 (apolipoprotein A4)
- CPT1B (carnitine palmitoyltransferase 1B)
- CPT2 (carnitine palmitoyltransferase 2)
- CPT1A (carnitine palmitoyltransferase 1A)
- MOGAT2 (monoacylglycerol O-acyltransferase 2)
- APOA5 (apolipoprotein A5)
- MTTP (microsomal triglyceride transfer protein)
- CETP (cholesteryl ester transfer protein)
- MOGAT1 (monoacylglycerol O-acyltransferase 1)
- APOE (apolipoprotein E)
- APOC3 (apolipoprotein C3)
- DGAT2 (diacylglycerol O-acyltransferase 2)
- DGAT1 (diacylglycerol O-acyltransferase 1)
- LIPC (lipase C, hepatic type)
- APOB (apolipoprotein B)
- MOGAT3 (monoacylglycerol O-acyltransferase 3)
- LIPF (lipase F, gastric type)
- LIPA (lipase A, lysosomal acid type)
- PNLIPRP1 (pancreatic lipase related protein 1)
- PNPLA3 (patatin like domain 3, 1-acylglycerol-3-phosphate O-acyltransferase)
- PLB1 (phospholipase B1)
